Gene list: patent
Species: Homo sapiens
Database: Harmonizome dataset GeneRIF Biological Term Annotations
Set type: biological term
Association: gene-biological term associations from literature-supported statements describing functions of genes
Measurement: association by literature curation

Genes (16):
- CYP2C8 (cytochrome P450 family 2 subfamily C member 8)
- TFAP2B (transcription factor AP-2 beta)
- F5 (coagulation factor V)
- NFATC1 (nuclear factor of activated T cells 1)
- NPPA (natriuretic peptide A)
- NPPB (natriuretic peptide B)
- CYP2C9 (cytochrome P450 family 2 subfamily C member 9)
- MTHFR (methylenetetrahydrofolate reductase)
- MYH11 (myosin heavy chain 11)
- GATA4 (GATA binding protein 4)
- LCN2 (lipocalin 2)
- SPP1 (secreted phosphoprotein 1)
- FABP3 (fatty acid binding protein 3)
- F2 (coagulation factor II, thrombin)
- LRRK2 (leucine rich repeat kinase 2)
- NKX2-5 (NK2 homeobox 5)
